Slc35b4
Mus musculus, miEAA, NPInter mature

microRNAs (4):
- mmu-miR-216a-5p
- mmu-miR-298-5p
- mmu-miR-669b-5p
- mmu-miR-881-3p
